GO term: cellular response to ionizing radiation
Species: Mus musculus
Database: Gene Ontology annotations
Description: Any process that results in a change in state or activity of a cell (in terms of movement, secretion, enzyme production, gene expression, etc.) as a result of a ionizing radiation stimulus. Ionizing radiation is radiation with sufficient energy to remove electrons from atoms and may arise from spontaneous decay of unstable isotopes, resulting in alpha and beta particles and gamma rays. Ionizing radiation also includes X-rays.
Identifier: GO:0071479
Synonyms: cellular response to ionising radiation; cellular response to ionizing radiation stimulus
Parent terms: is a response to ionizing radiation; is a cellular response to radiation
Child terms with annotated genes: cellular response to gamma radiation (30); cellular response to X-ray (10)
Aspect: biological process
Evidence codes: IBA biological aspect of ancestor; IDA direct assay; IEA electronic annotation; IGI genetic interaction; IMP mutant phenotype; ISO sequence orthology; ISS sequence or structural similarity

Genes annotated directly (12):
- Tgfb1 (transforming growth factor, beta 1): acts upstream of or within, IMP PMID:17916808 | involved in, IEA
- Sirt1 (sirtuin 1): involved in, IMP PMID:17612497
- Itgb6 (integrin beta 6): acts upstream of or within, IDA PMID:17916808
- Bbc3 (BCL2 binding component 3): acts upstream of or within, IGI with Snai2 PMID:16286009; IGI with Trp53 PMID:16286009
- Rad9a (RAD9 checkpoint clamp component A): involved in, IBA; IEA; ISO
- Snai2 (snail family zinc finger 2): acts upstream of or within, IGI with Bbc3 PMID:16286009; IGI with Trp53 PMID:16286009
- Fbxo4 (F-box protein 4): acts upstream of or within, IDA PMID:21911473
- Rpl26 (ribosomal protein L26): involved in, IMP PMID:16213212
- Kdm4d (lysine (K)-specific demethylase 4D): acts upstream of or within, ISO PMID:24550317
- Trp53 (transformation related protein 53): acts upstream of or within, IGI with Snai2 PMID:16286009; IGI with Bbc3 PMID:16286009 | involved in, IDA PMID:16213212; IEA; ISO
- Rad9b (RAD9 checkpoint clamp component B): involved in, IBA
- Cnot12 (CCR4-NOT transcription complex subunit 12): involved in, IBA; IEA; ISO

Genes annotated directly: involved in, IEA; ISO (14):
- Bard1 (BRCA1 associated RING domain 1)
- Babam2 (BRISC and BRCA1 A complex member 2)
- Cdkn1a (cyclin dependent kinase inhibitor 1A)
- Ino80 (INO80 complex subunit)
- Brca1 (breast cancer 1, early onset)
- Rhno1 (RAD9-HUS1-RAD1 interacting nuclear orphan 1)
- Grb2 (growth factor receptor bound protein 2)
- Lig4 (ligase IV, DNA, ATP-dependent)
- Tnf (tumor necrosis factor)
- Clock (clock circadian regulator)
- Rad1 (RAD1 checkpoint DNA exonuclease)
- Brca2 (breast cancer 2, early onset)
- Hus1 (HUS1 checkpoint clamp component)
- Gadd45a (growth arrest and DNA-damage-inducible 45 alpha)

Genes annotated directly: involved in, ISO (7):
Atm, Brcc3, Ifi207, Eef1d, Brcc3dc, Ints7, Mapk14

Genes annotated directly: involved in, ISS; ISO (4):
- Blm (Bloom syndrome, RecQ like helicase)
- Tank (TRAF family member-associated Nf-kappa B activator)
- Rad51ap1 (RAD51 associated protein 1)
- Swi5 (SWI5 recombination repair homolog (yeast))

Genes annotated directly: involved in, ISS; IEA; ISO (6):
- Ect2 (epithelial cell transforming 2)
- Fignl1 (fidgetin-like 1)
- Net1 (neuroepithelial cell transforming gene 1)
- Rad51 (RAD51 recombinase)
- Rhob (ras homolog family member B)
- Spidr (scaffolding protein involved in DNA repair)

Further genes annotated to more specific terms (33):
Atr, Bcl2l1, Ccnd2, Cdkn2a, Chek2, Cryab, Cyba, Ddias, Egr1, Elk1, Gtf2h5, H2ax, Hras, Hsf1, Kdm1a, Lcn2, Map3k20, Mdm2, Nipbl, Nucks1, Prap1, Rnf4, Sfrp1, Sfrp2, Tlk2,
Tmem109, Trex1, Tspyl5, Wrn, Xrcc5, Xrcc6, Yap1, Zmpste24
